# TG(16:1(9Z)/22:5(4Z,7Z,10Z,13Z,16Z)/22:5(7Z,10Z,13Z,16Z,19Z))

Organism: Homo sapiens
Source: Harmonizome dataset HMDB Metabolites of Enzymes
Set type: metabolite
Association: protein-metabolite associations by manual literature curation
Measurement: association by literature curation

Genes (34):
PNPLA3, CES1, PNLIP, PNPLA4, LIPC, APOB, APOA5, SLC27A1, APOC3, APOA4, APOE, CPT2, LPL, MOGAT1, P4HB, LIPG, CD36, MOGAT3, CETP, LIPF, PNLIPRP2, LIPE, LIPA, PNLIPRP1, CPT1B,
MGLL, DGAT2, CPT1A, CEL, MTTP, PLB1, DGAT1, MOGAT2, APOA1

Link: http://www.hmdb.ca/metabolites/HMDB48916
